OCEL1 (Homo sapiens): relations recorded in curated interaction databases

OCEL1 interacts with APEX1 (BioGRID) [PMID 28986522]; APP (BioGRID) [PMID 21244100, 21832049]; SRPK1 (IntAct/BioGRID) [PMID 23602568]; SRPK2 (IntAct/BioGRID) [PMID 23602568].